# hsa-miR-3622b-3p

Organism: Homo sapiens
Source: Harmonizome dataset TargetScan Predicted Nonconserved microRNA Targets
Set type: microRNA
Association: target gene-microRNA associations predicted using nonconserved miRNA seed sequences
Measurement: association by computational motif search

Genes (440):
C16orf95, ATAD1, CELF5, CCDC149, OGG1, DPY19L3, MSANTD4, CDKL4, TOPORS, XKR4, SCRN3, ZDHHC9, TENT2, CMTM4, C6orf62, ZNF280B, ANKRD13C, COL6A6, HEATR5A, PXMP2, PIK3R6, ACSL1, HDDC2, TRIML1, PAQR9,
LARP7, DYNC2H1, USP43, CSTF2T, RAB29, RIPPLY3, NLRC5, GDE1, MPV17L, NAAA, SACK1C, PAN3, SERINC3, PGGT1B, SLC43A3, TGFBR2, AOC3, DNAI3, WDFY3, AHNAK, CCDC144A, SLC25A37, DEFB118, MYADML2, LIMS1,
ZNF280D, BTN3A2, CNOT7, ZNF674, RPP38-DT, ERCC2, PTPRR, SBF1, CABP5, CYP1B1, PEX2, BTNL8, AK9, SIK2, HKDC1, TMEM245, EYS, LMOD3, MAT1A, TRIM38, GADL1, SLC35A5, SLC15A1, MUC15, SIAH2,
GYG2, C15orf40, ISOC1, ASCC1, NR2C1, ILRUN, EDNRA, P2RX7, CHCHD7, EOLA1, JMJD4, STK10, PCBD2, MYOD1, MTCH2, VGLL2, GAB1, LYRM1, ERVFRD-1, ALG10, FLII, ALG10B, MAP3K8, ESPNL, RAB39A,
RPS20, KLF17, HM13, SLC22A5, GTPBP3, MCAM, MCPH1, KRTAP5-6, NAA30, RBM34, RBP1, MBOAT7, ZKSCAN3, MDP1, PEDS1, SPDYE5, R3HDM2, MCC, UBL4A, PLA2G4F, GPHRB, NEDD8-MDP1, NODAL, RIMS2, ABI1,
AGPAT3, NCKAP5, GJB2, DAGLB, PEX13, GPHRA, MSRB1, RBM18, FAM124A, CLIP4, PARP9, ATP8B4, GFI1, FBLN7, RNF145, DMRTC1B, SGIP1, DMRTC1, MPST, UBASH3B, IVL, SPCS1, ASB11, NSUN3, MEFV,
LMNTD1, S1PR5, GOLPH3, H6PD, TRIM5, DPH3, SCML2, ALDH1B1, HTR1D, LY6K, LSMEM1, CLDN22, RAG2, CYB5D2, PTGFR, SETBP1, ZNF705D, PLEKHF2, ENTPD8, CCN1, SCUBE2, G3BP2, SFRP1, MRGBP, ZNF716,
TYW1B, YRDC, CAMLG, CD5L, CDC50A, PDE4B, ZKSCAN7, GAL3ST4, CCDC14, CFHR5, TYW1, ZMAT2, EPM2A, TM9SF4, SHOX, GTF2IRD2B, CD44, ING1, DOK7, GTF2IRD2, WFDC8, FUCA2, PTPN12, ZNF705A, ADIPOR2,
PECAM1, OXCT1, MTF1, TNFSF9, MAP1LC3C, NT5DC1, PRND, HMGA2, RNF207, ARID4A, AIF1L, PPP2R5A, C9orf163, MKRN2, PMPCB, RABEP1, CAPN10, MRPL44, PRKCI, ATP6V0A2, ARL2BP, GDPD1, SH3BGRL2, IL12RB1, ADGRF1,
ATP6V1C2, PPEF2, RBAK, SAYSD1, DIDO1, SIKE1, B4GALT4, HPS1, LARP4, TOM1L1, ASB16, RPF1, TPMT, DCDC1, PNMA2, ZNF253, ZNF814, PHLPP2, ESS2, RAPH1, ITGA6, TMEM68, RIN2, TCF3, SIL1,
ARCN1, ANKS4B, SASS6, GNPTAB, RRAS2, LTAP1, GFRAL, PIK3R5, SNTN, FCAR, MICB, RFX3, MSANTD1, SPN, SLC32A1, KRTAP2-4, DMRTC2, C5orf15, KCNK7, TTC38, KCTD7, TMEM108, EPHX2, TM4SF20, PRTG,
SS18, MTPAP, RMP64, TNFRSF10B, TSPAN31, HSF2, SCARA5, AKAP5, NEK7, SPTBN1, PARG, TRIM60, DNAH17, PAQR7, COPS9, TBC1D15, TCF21, PPM1H, SPPL2B, VPS33A, STRADA, THEMIS2, PPIE, GIPR, S1PR3,
ELP3, ASTN2, RAD52, SEPTIN10, NUDT21, SLC30A5, MLANA, FGF5, SFR1, SEC14L2, APOBEC3D, ZNF785, TBC1D26, BLOC1S6, PCDH15, SWAP70, CEP44, TMEM70, SSX5, EXOSC6, SLC36A2, ZFP91, FAM169A, SLC48A1, PLPP6,
CLPTM1L, ZNF662, HOMER1, IARS1, FLCN, LRIG1, CNKSR2, ZNF770, POLE3, SPAG11B, CLEC17A, VPS54, NCR3LG1, TMEM164, LDHAL6A, TMPRSS11BNL, MAML2, CYP24A1, IP6K2, ZBTB21, SCML1, SAMD8, DNAJC14, KLHL30, PDE6B,
PSMF1, ZNF713, RETREG2, ETFBKMT, PPP1R3D, TXNDC15, TMX1, GRAP2, TRDN, NDUFAF3, HMGB2, GPANK1, GNB3, EXOSC1, TMEM52B, CORIN, AGO4, CPSF2, SEC16B, CTSO, PSTPIP2, GLE1, SKIC3, ZNF615, FAM111A,
AXIN1, RBM44, TRMT1L, DFFB, TCEANC2, LETM1, DRAM1, SFXN3, ZNF544, RABL6, WIPI1, PLGLB2, RAB8B, NXPE3, SIRAL2, GNS, PLGLB1, NDRG3, PIGR, CYP2B6, PAK6, NUBP2, ZNF783, ARGFX, LRTOMT,
GHR, MSL3, ACSS1, NPL, NUDT11, WDR55, MEGF10, CNIH1, SDK1, TAPBP, USP45, MISP, GOLGA6L6, SEC62, CDON, RPL32, TEX38, NGDN, SLITRK6, HDAC2, GOLGA6L1, MAN1A2, ERI2, CHMP1B, DNM1,
CARD6, PLCB3, TEC, ZPLD1, GALNT8, HAUS2, TMEM8B, WAPL, TBXA2R, SNX31, SLC47A1, PML, CEP20, RGS20, ZNF850

Link: http://www.targetscan.org/cgi-bin/targetscan/vert_70/targetscan.cgi?mirg=hsa-miR-3622b-3p
